Organism: Mus musculus
Source: miEAA, NPInter mature

microRNAs (1):
mmu-miR-493-3p

microRNA set: NONMMUG009749
